Disease: Sclerosing Epithelioid Fibrosarcoma
Species: Homo sapiens
Database: DisGeNET, all sources
UMLS: C1710026
Class: Neoplastic Process

Score 0.1 to 0.3 (1):
EWSR1

Score below 0.1, mostly text-mined (15):
- FUS (FUS DNA/RNA binding protein)
- MUC4 (mucin 4, cell surface associated)
- CREB3L1 (cAMP responsive element binding protein 3 like 1)
- CREB3L2 (cAMP responsive element binding protein 3 like 2)
- SATB2 (SATB homeobox 2)
- CTNNB1 (catenin beta 1)
- DES (desmin)
- GLI1 (GLI family zinc finger 1)
- KMT2A (lysine methyltransferase 2A)
- PAX5 (paired box 5)
- SMARCA1 (SNF2 related chromatin remodeling ATPase 1)
- TCF4 (transcription factor 4)
- YAP1 (Yes1 associated transcriptional regulator)
- CREB3L3 (cAMP responsive element binding protein 3 like 3)
- CD24 (CD24 molecule)
